Organism: Homo sapiens
Source: Gene Ontology annotations
Aspect: biological process
Evidence codes: IMP mutant phenotype

Genes annotated directly (1):
- DAB2 (DAB adaptor protein 2): involved in, IMP PMID:19581412

GO term: leading edge cell differentiation
The process in which relatively unspecialized cells acquire specialized structural and/or functional features of leading edge cells, cells at the front of a migrating epithelial sheet.
Identifier: GO:0035026
Parent terms: is a epithelial cell differentiation
